Pathway: Lysophosphatidic Acid LPA4 Signalling
Species: Rattus norvegicus
Database: SMPDB, Enrichment Map gene sets
Identifier: SMP0063756
Note: members projected from human orthologs

Genes (7):
Adcy1, Akt1, Gnb1, Itpr1, Lpar4, Plcb1, Srf
